Organism: Homo sapiens
Source: Enrichr library ARCHS4 Kinases Coexp
Set type: genes whose expression correlates most with the named gene across public RNA-seq samples
Resource: http://amp.pharm.mssm.edu/archs4

Genes (299):
FBXO41 TRAV26-1 ELF1 SP100 PRAM1 SPINK2 SLC17A9 DDX3Y AC093850.1 TRDC HLA-DRA SCML4 PGBD4P1 CAT STK26 RFLNB GCSAML TPP2 CD19 CD22 EMB AD000671.6 SLC43A3 ARRDC1 MPL
DHX15 HOXA9 CD244 SMG1P3 CYTL1 ENTPD1 CCR9 STAT5A WDFY4 TBCAP3 PAFAH2 CD84 DUSP22 PSTPIP2 IRAK3 FNBP1 SWAP70 GS1-124K5.10 RBM39 STK17B RP11-467H10.1 ANKRD33B HSH2D TSC22D3 PARVG
RNASET2 RNF125 RP11-578F21.6 RAB8A SERPINB1 TBXAS1 SIGLEC15 FGFR1OP2 CD69 TRAF5 MCTP1 RAC2 SLC2A5 FUT4 PIEZO2 SETP17 UBA7 PSME2P2 DUSP1 VNN3P FERMT3 TPP1 PLEK RP1-317E23.6 DEPTOR
HLA-DPA1 LGALS9 CD38 TASL BTLA PIK3AP1 RP4-738P11.3 GNA15 TNFSF4 VAV1 SPN RNASE2 RUNX1 GMFG ATF7IP2 CSRNP1 PRL HOXA6 HLA-DMB IFNAR2 DKC1 PIM1 MCTP2 HLA-DRB7 AFF1
DOCK2 TXK RUNX3 RHEX TLR10 CBFA2T3 FAM117A ARHGEF6 DGLUCY TRIM21 TAS2R6P SMIM3 RAB37 ITSN2 RP11-85G20.1 PTK2B NOD1 IQGAP2 ITGA4 MACROH2A1 IKBKE CMAHP RP11-75A9.3 TFEC PAN3
AMZ2P2 SENP3-EIF4A1 LMO2 CH507-9B2.1 INPP5D RASSF1 MS4A3 HLA-DRB1 RCSD1 NDUFAF4P1 DENND1C EEF1A1P25 RILPL2 FLT3 PTPN6 CYTIP ACCS CARD9 STING1 MZB1 EWSR1 VAMP8 PIKFYVE TALDO1 EEIG2
NFE2 LY75 BMP2K PNRC1 SPDYE21 DENND4A LAPTM5 LCP1 CDK6 MPP1 TNFRSF8 CENPUP2 PCDHGA10 ADAM28 NFKBIA ANKAR ADGRE2 LTA4H RIPK2 ANKRD28 GAPT ATP8B4 SMG1P1 ARHGDIB CPA3
KLF6 FAM30C DYTN PIK3R6 LRCH1 REL EPSTI1 NUP210 DOCK8 AC006033.22 AIF1 AP1G2 ARL13A DUSP2 OGT LAT2 PRDX3P2 HLA-DMA RGS19 LNPEP CIITA RREB1 PTPN7 GPR65 FAH
GPATCH2L CD80 MYO1G BTK RRN3P2 SPTLC2 N4BP2L1 FCHSD2 IL3RA HCLS1 DUSP10 IRF5 TNFSF11 RP11-51L5.7 CLIC2 RP11-477E3.2 GCSAM NRROS CD53 TNFRSF18 SEPTIN6 CASP4 CD74 AOAH HACD4
TRMT2B CASP8 BCL2 CD34 TRBVB IKZF2 LPXN COL24A1 IRAG2 GPR55 XCL2 LAIR1 SNX20 RP11-718B12.5 TRIM38 SMARCA2 CNTRL RP11-632K20.7 IKZF1 NCKAP1L CTA-440B3.1 TRAF1 DHX58 HLA-DPB1 MBNL1
TSPAN32 FES FLI1 SMG1P2 NMI STAP1 ETV6 HNRNPA1P34 SKAP2 ARHGAP15 RP5-1041C10.3 PRKCB IRF4 SYK ELMO1 CRYGFP PTPN22 MAP4K2 RP11-488L18.4 BTAF1 P2RY8 STAG3L3 NPR3 BST2 TATDN2
SMG1P5 LY75-CD302 MAP3K8 KLHL6 AC017035.2 GOLGA8N LRRC75A MFSD1 RSRP1 MIX23P5 FAM30B URGCP P2RX1 LIMS3 LST1 MYB GPHRB EAF2 DND1P1 MCOLN2 STAG3L2 RUBCN MAP3K5 SLC12A6

Gene set: TEC human kinase ARCHS4 coexpression
